# patent aortic valve

Organism: Mus musculus
Source: Mouse Genome Informatics, Mammalian Phenotype annotations of single-gene genotypes

the aortic valve remains open during the cardiac cycle

Genes whose perturbation gives this phenotype (1):
- Tgfb2 (transforming growth factor, beta 2): Tgfb2<tm1Doe>/Tgfb2<tm1Doe> PMID:9217007

Identifier: MP:0010610
Synonyms: open aortic valve; patent aortic semi-lunar valve; patent aortic semilunar valve; patent left arterial valve; patent left semi-lunar valve; patent left semilunar valve
Parent terms: is a abnormal aortic valve morphology
